Organism: Homo sapiens
Source: Enrichr library Orphanet Augmented 2021
Set type: genes associated with a disease
Resource: http://www.orphadata.org/

Genes (102):
ADAM9 ANXA2 ANXA5 ARF4 ARPC1A BZW1 C1orf53 C5orf15 CALU CANX CCDC47 CCND1 CD151 CD59 CNIH1 COPB1 COPB2 CTNNAL1 DDOST DSTN DUSP14 EIF2S1 ETF1 EXT2 FKBP9
FUCA2 GNG12 GNPNAT1 GPX8 HDLBP HEXB ICMT ITGB1 KDELR2 KDELR3 LIMA1 LMNA LRRC59 LRRC8E MAGT1 MTCH2 MYO1C NAA50 NIBAN2 NQO1 P4HB PDIA3 PDIA6 PERP PHLDA2
POFUT1 PPIC PRDX1 PRDX4 PSMB5 PSMC2 PSMD1 PSMD14 PSMD2 RAB1A RARS1 REXO2 RHOC RPN1 RPN2 S100A16 S100A3 SDC4 SEC61A1 SHC1 SLC30A5 SLC39A1 SMIM15 SPR SSR3
STEAP1 STEAP3 STT3A SURF4 SYPL1 TAX1BP3 TFG TM9SF1 TMED2 TMED7 TMED9 TMEM14C TNFRSF12A TRAM1 TUBA1C TUBB4B TUBB6 TWF1 TWSG1 TXN TXNRD1 UAP1 UGDH VANGL1 VCP
YIPF5 ZMPSTE24

Set: Hutchinson-Gilford progeria syndrome ORPHA:740
